Organism: Homo sapiens
Source: Enrichr library Rummagene signatures
Set type: gene sets mined from supplementary tables of open-access papers
Resource: https://rummagene.com/

Labelled up (55):
- ACVR1 (activin A receptor type 1)
- ACVR1C (activin A receptor type 1C)
- ACVR2A (activin A receptor type 2A)
- ACVR2B (activin A receptor type 2B)
- BCL2 (BCL2 apoptosis regulator)
- BMP7 (bone morphogenetic protein 7)
- BMPR1A (bone morphogenetic protein receptor type 1A)
- BMPR1B (bone morphogenetic protein receptor type 1B)
- BMPR2 (bone morphogenetic protein receptor type 2)
- CDC42 (cell division cycle 42)
- GRB2 (growth factor receptor bound protein 2)
- HDAC1 (histone deacetylase 1)
- HNF4A (hepatocyte nuclear factor 4 alpha)
- HOXC9 (homeobox C9)
- INHBA (inhibin subunit beta A)
- INHBB (inhibin subunit beta B)
- JUN (Jun proto-oncogene, AP-1 transcription factor subunit)
- KRAS (KRas proto-oncogene, GTPase)
- MAP2K1 (mitogen-activated protein kinase kinase 1)
- MAP2K3 (mitogen-activated protein kinase kinase 3)
- MAP2K4 (mitogen-activated protein kinase kinase 4)
- MAPK1 (mitogen-activated protein kinase 1)
- MAPK11 (mitogen-activated protein kinase 11)
- MAPK13 (mitogen-activated protein kinase 13)
- MAPK14 (mitogen-activated protein kinase 14)
- MAPK3 (mitogen-activated protein kinase 3)
- MAPK9 (mitogen-activated protein kinase 9)
- MRAS (muscle RAS oncogene homolog)
- NODAL (nodal growth differentiation factor)
- PITX2 (paired like homeodomain 2)
- PMEPA1 (prostate transmembrane protein, androgen induced 1)
- RAF1 (Raf-1 proto-oncogene, serine/threonine kinase)
- RNF111 (ring finger protein 111)
- RRAS (RAS related)
- RUNX2 (RUNX family transcription factor 2)
- RUNX3 (RUNX family transcription factor 3)
- SERPINE1 (serpin family E member 1)
- SKI (SKI proto-oncogene)
- SMAD1 (SMAD family member 1)
- SMAD2 (SMAD family member 2)
- SMAD3 (SMAD family member 3)
- SMAD4 (SMAD family member 4)
- SMAD5 (SMAD family member 5)
- SMAD7 (SMAD family member 7)
- SMURF1 (SMAD specific E3 ubiquitin protein ligase 1)
- SMURF2 (SMAD specific E3 ubiquitin protein ligase 2)
- SOS1 (SOS Ras/Rac guanine nucleotide exchange factor 1)
- SOS2 (SOS Ras/Rho guanine nucleotide exchange factor 2)
- TGFB2 (transforming growth factor beta 2)
- TGFBR1 (transforming growth factor beta receptor 1)
- TGFBR2 (transforming growth factor beta receptor 2)
- TLX2 (T cell leukemia homeobox 2)
- TRAF6 (TNF receptor associated factor 6)
- ZFYVE9 (zinc finger FYVE-type containing 9)
- ZNF423 (zinc finger protein 423)

Gene set: PMC5314349-srep42899-s1.xls-10 Up miRNAs 178 gene-TGF-β Signaling 55
Study: PMC5314349
